GOBP_CELLULAR_HYPOTONIC_RESPONSE
Mus musculus, MSigDB 2026.2.Mm, GO biological process

cellular hypotonic response

Exact source: GO:0071476

Members (11):
Aqp5 Cab39 Clcn2 Fbp1 Mylk Pck1 Slc12a6 Slc4a11 Stk39 Trpv4 Tspo
